Organism: Drosophila melanogaster
Source: Alliance of Genome Resources curated wild-type expression

Genes expressed here (2):
- ct (cut): (embryonic stage 10, RNA in situ) PMID:17190812
- Kr (Kruppel): (embryonic stage 10, RNA in situ) PMID:17190812

Further genes annotated to more specific terms (12):
pHCl-2, Ilp5, Trpm, hth, Mvl, TkR99D, ase, Lkr, tsh, Dh31-R, CapaR, Zip89B

Structure: embryonic/larval specialized Malpighian tubule cell
Specialized cell of the embryonic/larval Malpighian tubules.
Identifier: FBbt:00001904
Synonyms: embryonic/larval specialised Malpighian tubule cell; larval specialized Malpighian tubule cell
Parent terms: is a specialized Malpighian tubule cell; part of embryonic/larval Malpighian tubule
Child terms with annotated genes: larval Malpighian tubule tip cell (1); embryonic/larval Malpighian tubule Type I cell (7); embryonic/larval Malpighian tubule Type II cell (5)
